nucleobase-containing small molecule interconversion (GO:0015949)
Homo sapiens, miEAA, GO Annotations indirect mature

microRNAs (196):
hsa-miR-92a-3p hsa-miR-874-3p hsa-miR-6821-5p hsa-miR-519d-3p hsa-miR-7162-3p hsa-miR-6127 hsa-miR-125a-3p hsa-miR-34a-5p hsa-miR-95-5p hsa-miR-4510 hsa-miR-298 hsa-miR-6858-5p hsa-miR-6778-3p hsa-miR-122b-5p hsa-let-7g-5p hsa-miR-30a-5p hsa-miR-106b-5p hsa-miR-16-5p hsa-miR-6728-5p hsa-miR-6887-3p hsa-miR-6802-3p hsa-miR-5006-3p hsa-miR-10a-5p hsa-miR-608 hsa-miR-520e-3p
hsa-miR-5589-5p hsa-miR-6890-5p hsa-miR-8080 hsa-miR-4664-5p hsa-miR-653-5p hsa-miR-4787-5p hsa-miR-4710 hsa-miR-101-5p hsa-miR-4685-3p hsa-miR-4468 hsa-miR-186-5p hsa-miR-3938 hsa-miR-4654 hsa-miR-4519 hsa-miR-6745 hsa-miR-130b-3p hsa-miR-302a-3p hsa-miR-103a-3p hsa-miR-6747-5p hsa-miR-5691 hsa-miR-3177-5p hsa-miR-6773-3p hsa-miR-485-5p hsa-miR-5685 hsa-miR-6130
hsa-miR-4651 hsa-miR-4287 hsa-miR-4668-5p hsa-miR-6133 hsa-miR-5187-5p hsa-miR-1298-5p hsa-miR-215-3p hsa-miR-204-5p hsa-let-7d-5p hsa-miR-24-3p hsa-miR-6807-5p hsa-miR-4505 hsa-miR-4755-5p hsa-miR-149-3p hsa-miR-129-5p hsa-miR-4793-3p hsa-miR-1321 hsa-miR-302b-3p hsa-miR-592 hsa-miR-342-3p hsa-miR-494-3p hsa-miR-5197-3p hsa-miR-4795-5p hsa-miR-6819-5p hsa-miR-4761-5p
hsa-miR-520b-3p hsa-miR-500b-3p hsa-miR-3184-5p hsa-miR-3613-3p hsa-miR-98-5p hsa-miR-587 hsa-miR-4294 hsa-miR-6737-5p hsa-miR-124-3p hsa-miR-128-3p hsa-miR-4769-5p hsa-miR-6768-3p hsa-miR-373-3p hsa-miR-4653-3p hsa-miR-6884-5p hsa-miR-302c-3p hsa-miR-3688-3p hsa-miR-20b-5p hsa-miR-3686 hsa-miR-5787 hsa-miR-215-5p hsa-miR-6883-5p hsa-miR-520d-3p hsa-miR-3929 hsa-miR-10b-5p
hsa-miR-4756-5p hsa-miR-590-3p hsa-miR-26b-5p hsa-miR-580-3p hsa-miR-4703-3p hsa-miR-372-3p hsa-miR-924 hsa-miR-5010-3p hsa-miR-302d-3p hsa-miR-140-3p hsa-miR-4458 hsa-let-7i-5p hsa-miR-6785-5p hsa-miR-6864-3p hsa-miR-4691-3p hsa-miR-6879-3p hsa-miR-6880-5p hsa-miR-219b-3p hsa-miR-6734-3p hsa-miR-454-5p hsa-miR-6832-3p hsa-miR-4739 hsa-miR-423-5p hsa-miR-6129 hsa-miR-519a-3p
hsa-miR-519c-3p hsa-miR-3130-3p hsa-miR-7160-5p hsa-miR-520a-3p hsa-miR-4708-5p hsa-miR-4770 hsa-miR-3978 hsa-miR-519b-3p hsa-miR-193a-3p hsa-miR-142-3p hsa-miR-665 hsa-miR-548an hsa-miR-3714 hsa-miR-769-5p hsa-miR-484 hsa-miR-219a-1-3p hsa-miR-3157-3p hsa-let-7b-5p hsa-miR-4478 hsa-let-7f-5p hsa-miR-17-5p hsa-miR-192-5p hsa-miR-512-3p hsa-miR-513a-5p hsa-miR-7515
hsa-miR-4280 hsa-miR-143-3p hsa-miR-552-3p hsa-miR-4704-3p hsa-miR-202-3p hsa-miR-623 hsa-miR-6081 hsa-miR-6883-3p hsa-miR-6779-5p hsa-miR-4711-3p hsa-miR-6873-5p hsa-miR-3194-3p hsa-miR-6805-3p hsa-miR-342-5p hsa-miR-374b-5p hsa-miR-211-5p hsa-miR-6840-3p hsa-miR-3679-3p hsa-miR-3672 hsa-miR-7852-3p hsa-miR-4500 hsa-miR-3171 hsa-miR-320a-3p hsa-miR-302e hsa-miR-4484
hsa-miR-4650-3p hsa-miR-4690-3p hsa-miR-363-5p hsa-let-7c-5p hsa-let-7e-5p hsa-miR-93-5p hsa-let-7a-5p hsa-miR-34a-3p hsa-miR-6812-5p hsa-miR-4725-5p hsa-miR-6088 hsa-miR-8055 hsa-miR-6831-5p hsa-miR-20a-5p hsa-miR-431-5p hsa-miR-520c-3p hsa-miR-3927-3p hsa-miR-1265 hsa-miR-4728-5p hsa-miR-18b-3p hsa-miR-944
